Gene list: labellum
Species: Homo sapiens
Database: Harmonizome dataset TISSUES Text-mining Tissue Protein Expression Evidence Scores
Description: The labellum is part of an Orchid, Canna or other less known flower that serves to attract insects that pollinate the flower, and acts as a landing platform for those insects. The labellum is a modified petal and can be distinguished from the other petals and from the sepals by its large size and its often irregular shape. It is not unusual for the other two petals of an orchid flower to look like the sepals, so that the labellum stands out as distinct. (BRENDA Tissue and Enzyme Source Ontology, BTO_0004875)
Set type: tissue
Association: protein-tissue associations from automated text-mining of biomedical literature
Measurement: association by text-mining

Genes (15):
NFYC GLYATL1 MATK SEPTIN3 COLQ TEAD2 LGALS4 PLOD1 PRODH CYCS TPI1 MDH2 MDH1 ALPP GUSB
